# regulation of apoptosis involved in tissue homeostasis

Organism: Rattus norvegicus
Source: Gene Ontology annotations
Aspect: biological process
Evidence codes: ISO sequence orthology

Any process that modulates the occurrence or rate of cell death by apoptosis that results in the maintenance of the steady-state number of cells within a tissue.

Genes annotated directly (2):
- Prdx5 (peroxiredoxin 5): involved in, ISO
- Xiap (X-linked inhibitor of apoptosis): involved in, ISO

Identifier: GO:0060785
Parent terms: is a regulation of apoptotic process; part of homeostasis of number of cells within a tissue
